Transcription factor: ZNF273 (zinc finger protein 273)
Species: Homo sapiens
Database: ChEA3 tissue library, liver
Content: genes co-expressed with the factor in samples of this tissue

Co-expressed genes (300):
ERMAP ESCO2 TAL1 GYPE ICAM4 ADD2 GYPA KLF1 ANKLE1 TANGO2 ZNF850 KEL GYPB HMGB2 RFESD VRK1 SLC4A1 ALAS2 FECH GYPC TRIM59 CCNF HBG2 EPB42 SLC25A37
SPTB MMS22L EPB41 MYL4 ABCB10 NCAPG RHAG PIP5K1B EIF5AP2 FBXO5 CPOX UROS ZGRF1 ARL4A POLQ UBAC1 ATAD5 USP15 RHCE KIF15 ATP6V0A2 SPTA1 LYL1 FAM117A DNAJC6
CCP110 CENPE LBR CDC27 IL40 GBGT1 FHDC1 NFE2 PPIP5K2 PRDX2 FRYL SPN E2F2 WRN YOD1 CD36 PPOX DMC1 TMPO AFG2A PLK4 ANK1 SLC25A21 KCNH2 HBA1
XK NUSAP1 RP13-228J13.6 MED28 ABRAXAS1 ZNF724 BRCA2 KIF18A NDC80 HJURP HEMGN SPATA9 GAB1 PCLAF SOFU1 LMO2 BMP2K DNAJC9 NARF OSBP2 DLGAP5 HMMR MARCHF3 TRAK2 ITGA4
RBL1 MIS18BP1 RUNDC3A BLM SGO2 BTRC KNL1 CENPC DBF4 ZNF551 PIM1 ZNF451 MORC3 CENPU ARHGAP11B CCNA2 C11orf21 TSPAN32 AC073850.6 ABCC5 CENPL KIF11 HK1 NUF2 PARPBP
SPMAP2L AMMECR1 CEP76 ZNF766 YPEL4 CENPK H2BC12 CTC-756D1.1 DPY19L2P1 KNTC1 GATA1 MFSD2B TFRC HBA2 H1-2 ERFE HAUS3 MRE11 ASIC4 CRLF3 H2BC14 USP49 RRM2 C21orf58 FANCD2
ST8SIA6 CCNB2 CCDC144CP CA8 PHOSPHO1 UROD ALMS1 ZNF101 CEP135 MCM10 SP4 ST3GAL2 H1-5 MCPH1 BTNL10P HECTD4 H1-3 SEC22C IZUMO1 USP32 MTBP ZNF431 KIF14 KNOP1P2 ARHGAP19
SGO1 TAFA2 ZNF283 MINPP1 HBBP1 RPSAP13 H2BC9 WDR76 H1-4 AUNIP CLK3 H2BC27P ASPM HELLS NSD2 DCAF16 KCTD9P1 ZNF708 DDHD1 GAPVD1 STAM PPP1R12A SMAD2 ZNF37BP FBXO34
CENPP ICE2 TTK SHISA7 ATAD2B G2E3 RBM15 DPY19L2P2 CIP2A E2F8 TFDP1 PHF6 HMBS SLC12A6 TAF8 CENPF RNF144A CEP295 TFDP2 GPCPD1 LDB1 LRBA ZNF714 RP11-673E1.3 TTF2
SASS6 LXN SRSF10 CKAP2 TAF4B WDR17 RAPGEF6 STRBP KIF20B PRKAB1 H2BC26 STIL SPECC1 MOB1B ZNF829 APOL4 SPC24 TENT5C KREMEN1 SPIN4 CERKL AC013474.4 PNRC2 CR1L RP11-3K24.3
CEP192 SMC2 RIF1 CSPG4P12 RSL24D1P8 TET3 USP24 RP11-174F8.1 NBAS CCDC66 GAB3 HES6 SMC4 AC005730.2 H2AC21 GINS4 CKAP2L XRCC2 MARK3 ORC1 WDHD1 ZNF175 NUP37 YEATS4 SACK1A
EZH2 JARID2 RP11-812I20.2 CEP97 KIF24 IL9R ZNF519 RP11-381E24.4 KBTBD8 RUMY2 GLRX5 CEP152 GABPB2 ZNF736 RP11-849H4.2 ZNF620 KIF6 MBOAT2 RP11-20B24.3 EXOSC9 MKI67 GSTCD DCLRE1B SEPTIN14P12 PLCG2
